Organism: Candidozyma auris
Source: Gene Ontology annotations
Aspect: molecular function
Evidence codes: IEA electronic annotation

Genes annotated directly (1):
- CJI97_003945: enables, IEA

GO term: phosphatidylinositol-4,5-bisphosphate phospholipase C activity
Catalysis of the reaction: a 1,2-diacyl-sn-glycero-3-phospho-(1D-myo-inositol-4,5-bisphosphate) + H2O = 1D-myo-inositol 1,4,5-trisphosphate + a 1,2-diacyl-sn-glycerol + H+.
Identifier: GO:0004435
Synonyms: 1-phosphatidylinositol-4,5-bisphosphate phosphodiesterase activity; phosphatidylinositol-4,5-bisphosphate phospholipase C-type activity
Parent terms: is a C-type glycerophospholipase activity
